# carnitine palmitoyltransferase II deficiency

Organism: Saccharomyces cerevisiae S288C
Source: Alliance of Genome Resources disease annotations
Evidence codes: IEA electronic annotation

A lipid metabolism disorder characterized by an enzymatic defect that prevents long-chain fatty acids from being transported into the mitochondria.

Associated genes (1):
- YAT1 (carnitine O-acetyltransferase YAT1): implicated via orthology, IEA based on CPT2 (Hsa)

Identifier: DOID:0060235
Synonyms: carnitine palmitoyl transferase 2 deficiency; carnitine palmitoyltransferase 2 deficiency; carnitine palmitoyltransferase deficiency type 2; CPT2 deficiency; CPT-II; CPT II deficiency
Parent terms: is a lipid metabolism disorder
